Adenine synthesis (Adeni synth)
Therapeutic Target Database, clinical trial target



Drugs by highest clinical status
Phase 2: L-alanosine (modulator)
